# decoy receptor complex

Organism: Homo sapiens
Source: Gene Ontology annotations
Aspect: cellular component
Evidence codes: IBA biological aspect of ancestor; IPI physical interaction; NAS non-traceable author statement

A receptor complex that recognizes, binds and sequesters a specific receptor ligand to prevent it from binding to its regular receptor. May be soluble or membrane bound.

Genes annotated directly (12):
- IL33 (interleukin 33): part of, NAS PMID:27640624
- CCRL2 (C-C motif chemokine receptor like 2): part of, NAS PMID:39466725
- IL36R (interleukin 36 receptor): part of, NAS PMID:34365521
- IL18BP (interleukin 18 binding protein): part of, IPI PMID:35398099; IBA
- TNFSF14 (TNF superfamily member 14): part of, IPI PMID:25087510
- RARRES2 (retinoic acid receptor responder 2): part of, NAS PMID:39466725
- IL22 (interleukin 22): part of, IPI PMID:19285080
- IL36RN (interleukin 36 receptor antagonist): part of, NAS PMID:34365521
- IL33R (interleukin 33 receptor): part of, NAS PMID:27640624
- IL22RA2 (interleukin 22 receptor subunit alpha 2): part of, IPI PMID:19285080
- IL18 (interleukin 18): part of, IPI PMID:35398099
- TNFRSF6B (TNF receptor superfamily member 6b): part of, IPI PMID:25087510

Identifier: GO:0140368
Parent terms: is a signaling receptor complex
